Organism: Drosophila melanogaster
Source: Alliance of Genome Resources curated wild-type expression

Genes expressed here (6):
- Cpr66D (Cuticular protein 66D): (pharate adult stage P8, RNA in situ) PMID:28477155
- Cpr72Ec (Cuticular protein 72Ec): (pharate adult stage P8, RNA in situ) PMID:28477155
- kirre (kin of irre): (pupal stage P6, in situ reporter) PMID:20599904; (pupal stage P6, immunohistochemistry) PMID:20599904; 1 more
- rst (roughest): (pupal stage, in situ reporter); (pupal stage P6, immunohistochemistry) PMID:15935781; 4 more
- jub (Ajuba LIM protein): (pupal stage, immunohistochemistry) PMID:20303269
- sns (sticks and stones): (adult stage, immunohistochemistry) PMID:16154361

Further genes annotated to more specific terms (10):
- cindr (CIN85 and CD2AP related)
- Fatp1 (Fatty acid transport protein 1)
- bbg (big bang)
- E(spl)m8-HLH (Enhancer of split m8, helix-loop-helix)
- ttk (tramtrack)
- Psn (Presenilin)
- gl (glass)
- ft (fat)
- morgue (modifier of rpr and grim, ubiquitously expressed)
- klu (klumpfuss)

Structure: interommatidial cell
Cell which is part of the boundary between ommatidia.
Identifier: FBbt:00007250
Synonyms: inter-ommatidial cell
Parent terms: is a sensory organ cell; part of retina
Child terms with annotated genes: secondary pigment cell (11); tertiary pigment cell (11)
